cellular response to acetylcholine
Gallus gallus, Gene Ontology annotations

Any process that results in a change in state or activity of a cell (in terms of movement, secretion, enzyme production, gene expression, etc.) as a result of an acetylcholine stimulus.

Identifier: GO:1905145
Parent terms: is a cellular response to nitrogen compound; is a cellular response to oxygen-containing compound; is a response to acetylcholine
Child terms with annotated genes: acetylcholine receptor signaling pathway (28)
Aspect: biological process
Evidence codes: IEA electronic annotation

Genes annotated directly (1):
- ATP2B4 (ATPase plasma membrane Ca2+ transporting 4): involved in, IEA

Further genes annotated to more specific terms (28):
GPIHBP1 LOC427545 CHRNB4 HRH4 CHRNB1 CHRM3 ITPR1 CHRNA5 CHRNG CHRM5 CHRNA3 CHRNA2 LOC428525 CHRNA1 PRKCB LYPD2 CHRNA9 HRH3 CHRNA4 CHRM2 CHRNB3 CHRNA6 CHRM4 LYPD1 CHRNB2
PLCB1 LOC101747868 CHRND
